Organism: Homo sapiens
Source: MSigDB 2026.2.Hs, Human Phenotype Ontology

Members (7):
- PDGFRB (platelet derived growth factor receptor beta)
- PDGFB (platelet derived growth factor subunit B)
- MYORG (myogenesis regulating glycosidase)
- SLC20A2 (solute carrier family 20 member 2)
- JAM2 (junctional adhesion molecule 2)
- XPR1 (xenotropic and polytropic retrovirus receptor 1)
- NAA60 (N-alpha-acetyltransferase 60, NatF catalytic subunit)

Gene list: HP_INTRACRANIAL_ARTERIAL_CALCIFICATION
Intracranial arterial calcification. An accumulation of calcium and phosphate in arteries with mineral deposits in the intimal or medial layer of the vessel wall in an artery that is located within the skull (intracranial). []
Exact source: HP:0031306
